# U6atac snRNP

Organism: Arabidopsis thaliana
Source: Gene Ontology annotations
Aspect: cellular component
Evidence codes: IEA electronic annotation

A ribonucleoprotein complex that contains small nuclear RNA U6atac, the Lsm2-8 heptameric ring complex, as well as several proteins that are unique to the U6atac snRNP, most of which remain associated with the U6atac snRNA both while the U6atac snRNP is free or assembled into the U4atac/U6atac snRNP or into a series of spliceosomal complexes.

Genes annotated directly (1):
- U6acat (ncRNA): part of, IEA

Identifier: GO:0005691
Synonyms: snRNP U6atac
Parent terms: is a spliceosomal snRNP complex
